Organism: Xenopus tropicalis
Source: Gene Ontology annotations
Aspect: molecular function
Evidence codes: IEA electronic annotation

Genes annotated directly (2):
- tent4b (terminal nucleotidyltransferase 4B): enables, IEA
- mocs3 (molybdenum cofactor synthesis 3): enables, IEA

Further genes annotated to more specific terms (19):
tent5d, tent5a, rbp1, fhit, papss2, tent5c, mtpap, kars1, ficd, coasy, flad1, papola, papolg, nmnat1, tent5b, nmnat2, tent2, gphn, papss1

GO term: adenylyltransferase activity
Catalysis of the transfer of an adenylyl group to an acceptor.
Identifier: GO:0070566
Parent terms: is a nucleotidyltransferase activity
Child terms with annotated genes: nicotinamide-nucleotide adenylyltransferase activity (3); ATP:ADP adenylyltransferase activity (1); FMN adenylyltransferase activity (1); nicotinate-nucleotide adenylyltransferase activity (2); pantetheine-phosphate adenylyltransferase activity (1); sulfate adenylyltransferase activity (2); adenylylsulfate-ammonia adenylyltransferase activity (1); molybdopterin adenylyltransferase activity (1); molybdopterin-synthase adenylyltransferase activity (1); AMPylase activity (1); poly(A) RNA polymerase activity (9)
